heart
Sus scrofa, TISSUES (Jensen lab), knowledge channel; confidence from 1 to 5

1: A hollow muscular organ of vertebrate animals that by its rhythmic contraction acts as a force pump maintaining the circulation of the blood. 2: A structure in an invertebrate animal functionally analogous to the vertebrate heart.

Identifier: BTO:0000562
Parent terms: part of cardiovascular system
Child terms with annotated genes: cardiac muscle (5); endothelial cell (1)
Aspect: BrendaTissueOBO

Genes annotated directly: confidence 4, UniProtKB-RC (36):
- ACO2 (aconitase 2)
- ADRB1 (adrenoceptor beta 1)
- ANKRD1 (ankyrin repeat domain 1)
- ATP5PO (ATP synthase peripheral stalk subunit OSCP)
- CAST (calpastatin)
- CHRM2 (cholinergic receptor muscarinic 2)
- CXCR4 (C-X-C motif chemokine receptor 4)
- DHRS4 (dehydrogenase/reductase 4)
- DLD (dihydrolipoamide dehydrogenase)
- DLST (dihydrolipoamide S-succinyltransferase)
- FGF1 (fibroblast growth factor 1)
- FH (fumarate hydratase)
- GATA6 (GATA binding protein 6)
- GNAS (GNAS complex locus)
- GPT (glutamic--pyruvic transaminase)
- GPX4 (glutathione peroxidase 4)
- HADH (hydroxyacyl-CoA dehydrogenase)
- HADHA (hydroxyacyl-CoA dehydrogenase trifunctional multienzyme complex subunit alpha)
- IDH2 (isocitrate dehydrogenase (NADP(+)) 2)
- IDH3A (isocitrate dehydrogenase (NAD(+)) 3 catalytic subunit alpha)
- IDH3B (isocitrate dehydrogenase (NAD(+)) 3 non-catalytic subunit beta)
- IDH3G (isocitrate dehydrogenase (NAD(+)) 3 non-catalytic subunit gamma)
- KCNH2 (potassium voltage-gated channel subfamily H member 2)
- KCNJ5 (potassium inwardly rectifying channel subfamily J member 5)
- MDH1 (malate dehydrogenase 1)
- MDH2 (malate dehydrogenase 2)
- NLN (neurolysin)
- OXCT1 (3-oxoacid CoA-transferase 1)
- PTGER3 (prostaglandin E receptor 3)
- SDHA (succinate dehydrogenase complex flavoprotein subunit A)
- SDHC (succinate dehydrogenase complex subunit C)
- SOD2 (superoxide dismutase 2)
- SUCLA2 (succinate-CoA ligase ADP-forming subunit beta)
- SUCLG1 (succinate-CoA ligase GDP/ADP-forming subunit alpha)
- SUCLG2 (succinate-CoA ligase GDP-forming subunit beta)
- VEGFA (vascular endothelial growth factor A)

Further genes annotated to more specific terms (6):
- GOT2 (glutamic-oxaloacetic transaminase 2)
- PKIA (cAMP-dependent protein kinase inhibitor alpha)
- TNNC1 (troponin C1, slow skeletal and cardiac type)
- EDN1 (endothelin 1)
- S100A11 (S100 calcium binding protein A11)
- GOT1 (glutamic-oxaloacetic transaminase 1)
